Organism: Homo sapiens
Source: Harmonizome dataset DISEASES Curated Gene-Disease Association Evidence Scores
Set type: disease
Association: gene-disease associations by integrating evidence from manual literature curation
Measurement: association by literature curation

Genes (69):
- MAPK8IP1 (mitogen-activated protein kinase 8 interacting protein 1)
- GSK3A (glycogen synthase kinase 3 alpha)
- UCP1 (uncoupling protein 1)
- PPP1R3A (protein phosphatase 1 regulatory subunit 3A)
- EIF2AK3 (eukaryotic translation initiation factor 2 alpha kinase 3)
- CLPS (colipase)
- HNF4A (hepatocyte nuclear factor 4 alpha)
- CTLA4 (cytotoxic T-lymphocyte associated protein 4)
- HLA-DQB1 (major histocompatibility complex, class II, DQ beta 1)
- BLK (BLK proto-oncogene, Src family tyrosine kinase)
- PDX1 (pancreatic and duodenal homeobox 1)
- CEL (carboxyl ester lipase)
- GCK (glucokinase)
- HNF1B (HNF1 homeobox B)
- ABCC8 (ATP binding cassette subfamily C member 8)
- PPARG (peroxisome proliferator activated receptor gamma)
- RFX6 (regulatory factor X6)
- INS (insulin)
- FOXP3 (forkhead box P3)
- IRS1 (insulin receptor substrate 1)
- LEP (leptin)
- AGPAT2 (1-acylglycerol-3-phosphate O-acyltransferase 2)
- PAX4 (paired box 4)
- PTF1A (pancreas associated transcription factor 1a)
- WFS1 (wolframin ER transmembrane glycoprotein)
- SLC16A11 (solute carrier family 16 member 11)
- IFIH1 (interferon induced with helicase C domain 1)
- OAS1 (2'-5'-oligoadenylate synthetase 1)
- ITPR3 (inositol 1,4,5-trisphosphate receptor type 3)
- IER3IP1 (immediate early response 3 interacting protein 1)
- KCNJ11 (potassium inwardly rectifying channel subfamily J member 11)
- CISD2 (CDGSH iron sulfur domain 2)
- AKT2 (AKT serine/threonine kinase 2)
- ZFP57 (ZFP57 zinc finger protein)
- UCP3 (uncoupling protein 3)
- SLC19A2 (solute carrier family 19 member 2)
- TCF7L2 (transcription factor 7 like 2)
- SUMO4 (small ubiquitin like modifier 4)
- KCNQ1 (potassium voltage-gated channel subfamily Q member 1)
- MCF2L2 (MCF.2 cell line derived transforming sequence-like 2)
- RETN (resistin)
- NEUROD1 (neuronal differentiation 1)
- SLC16A13 (solute carrier family 16 member 13)
- ADRB3 (adrenoceptor beta 3)
- CCR5 (C-C motif chemokine receptor 5)
- HLA-DQA1 (major histocompatibility complex, class II, DQ alpha 1)
- IL6 (interleukin 6)
- ENPP1 (ectonucleotide pyrophosphatase/phosphodiesterase 1)
- HLA-DRB1 (major histocompatibility complex, class II, DR beta 1)
- CD38 (CD38 molecule)
- INSR (insulin receptor)
- GYS1 (glycogen synthase 1)
- SLC30A8 (solute carrier family 30 member 8)
- CDKAL1 (CDKAL1 threonylcarbamoyladenosine tRNA methylthiotransferase)
- BSCL2 (BSCL2 lipid droplet biogenesis associated, seipin)
- HNF1A (HNF1 homeobox A)
- SLC2A4 (solute carrier family 2 member 4)
- CAPN10 (calpain 10)
- CAVIN1 (caveolae associated protein 1)
- INPPL1 (inositol polyphosphate phosphatase like 1)
- GSK3B (glycogen synthase kinase 3 beta)
- DYRK1B (dual specificity tyrosine phosphorylation regulated kinase 1B)
- PTPN22 (protein tyrosine phosphatase non-receptor type 22)
- ADIPOQ (adiponectin, C1Q and collagen domain containing)
- GCGR (glucagon receptor)
- IL2RA (interleukin 2 receptor subunit alpha)
- SH2B3 (SH2B adaptor protein 3)
- ALMS1 (ALMS1 centrosome and basal body associated protein)
- KLF11 (KLF transcription factor 11)

Gene set: glucose metabolism disease
